# opsonin binding (GO:0001846)

Organism: Homo sapiens
Source: miEAA, GO Annotations indirect mature

microRNAs (8):
- hsa-miR-215-5p
- hsa-miR-32-5p
- hsa-miR-192-5p
- hsa-miR-218-5p
- hsa-miR-196a-5p
- hsa-miR-142-3p
- hsa-miR-548c-3p
- hsa-miR-92b-3p
